Organism: Xenopus laevis
Source: Gene Ontology annotations
Aspect: cellular component
Evidence codes: IEA electronic annotation

Genes annotated directly (3):
- mad2l1.S (mitotic arrest deficient 2 like 1 S homeolog): part of, IEA
- mad1l1.L (mitotic arrest deficient 1 like 1 L homeolog): part of, IEA
- mad2l1.L (mitotic arrest deficient 2 like 1 L homeolog): part of, IEA

GO term: mitotic spindle assembly checkpoint MAD1-MAD2 complex
A protein complex involved in the assembly of the mitotic checkpoint complex that in turn inhibits the anaphase promoting complex/cyclosome (APC/C). The MAD1 dimer recruits the open form of MAD2 (O-MAD2) turning it into the closed form (C-MAD2) upon binding. C-MAD2 inhibits CDC20, a member of the APC/C, upon release from the MAD1-MAD2 complex.
Identifier: GO:1990728
Synonyms: MAD1-MAD2 complex
Parent terms: is a protein-containing complex; part of cytoplasm
